Organism: Homo sapiens
Source: Harmonizome dataset CCLE Cell Line Proteomics
Set type: cell line
Association: gene-cell line associations by differential expression of genes across cell lines
Measurement: protein expression by mass spectrometry

Genes (278):
ARHGDIB, DNM2, CPT1C, CYSTM1, MTA1, HNRNPR, GLCCI1, DCLK3, MDK, MSMO1, KRAS, PIK3R1, CEACAM5, MTHFR, SEMA7A, ZNF579, OTUD5, WDR53, SLC25A52, RNF145, PSMA8, RIOK2, PAG1, MED6, TOM1,
CHAC2, PIAS2, HLA-C, GJA1, XRCC1, APBA3, BARD1, FBRSL1, POSTN, USP20, SYAP1, CKS1B, VKORC1, EI24, OSBPL6, RIDA, CEMIP, PTAR1, FILIP1, IKBKG, DCUN1D2, FZD2, PITPNB, GRWD1, DDX12P,
ETFRF1, BPGM, SEC63, PSMB4, OTX1, MTREX, PEX3, FBXO5, ZCCHC24, FGD6, TTC7B, SLC25A44, BCAR1, BCAP31, KIF5C, RAB3A, TMX3, PTBP2, PDLIM3, BCAS1, MDN1, BST1, CXorf38, NUDT22, HECTD1,
MAGEA4, NRCAM, LSG1, ABHD17B, CDC42SE1, CHERP, HMGA2, TNFAIP2, MTMR1, TNFAIP8, PLEKHB2, MCM2, TMEM167B, ZEB1, FERMT2, DDX11, RPP30, COG6, ANKRD40, HPDL, GPATCH8, GTF2F2, PDXDC1, NOMO1, HAGHL,
RBM28, ACVR1B, PHIP, SPNS1, CAPNS1, AKIRIN2, ABHD13, BTBD1, PSG3, CARM1, MRNIP, CXXC1, CENPB, FNIP1, SLC19A1, SETD3, STXBP4, RPSA, CD59, MYH10, HADHA, APOH, NEFH, RPAIN, TUBGCP5,
UBE2I, DOK3, ARID3B, RNASEH1, ICE2, ANO6, GRK6, RNF130, BNIP3, CENPE, GPX7, SPART, HLA-DRB1, ANKH, TMEM132A, ACADVL, ZFYVE27, SIPA1L2, FXR1, ENTPD5, CLN8, DNAJC2, MLXIP, CBS, NAMPT,
CREB3L2, COL18A1, GSTK1, TRAF3IP2, GIPC1, UQCRB, CD14, SLC25A16, SYNC, POLR2M, WASF1, CPM, EFHD2, ARGLU1, AP1S2, LRP1B, EIF4G1, TFAP2C, MYL6, SMARCA2, SYMPK, LRIG2, ALKBH2, SELENOK, ANXA4,
BIRC5, RPA1, SLIT2, GPT2, MECOM, ZMYM1, FASTKD3, BUB1, ZW10, PANK1, ACTBL2, LDHD, TMEM38B, BET1L, PRKCD, ARID2, HIBCH, PET100, ABL1, HSPA4L, RTN4R, LOXL3, PIN1, GET1, DHRS4L1,
TRPC1, RBM26, GNPDA2, GPX3, DERL1, ALOX5, CCPG1, EOGT, ZWILCH, INSL3, CDCA7, SLC6A8, PRKD2, FERMT3, SYNCRIP, TMEM181, RRBP1, COLGALT1, RAC2, TMEM258, NDUFA12, PUS7L, HDHD5, IMPDH1, CHMP2A,
MRPL39, SLC5A3, DCTN3, CPOX, ACVR1, CLDN7, ALB, ACAT2, ZNF638, CYB5R3, SPDL1, PPP2R2A, ESF1, EZH1, KCNN4, PPM1E, ZNF580, JADE2, CHMP1A, DCAF5, RRM1, ADSS2, TAF5L, CHMP1B, GTF2H3,
MMUT, RPL37, CRIP2, VCAN, FBXL19, KDSR, TPX2, UBE2C, PLXNB3, KCTD10, RPL9, RELB, DAB2IP, KNSTRN, CLIC1, GHDC, MBD4, EXOC6, H2BC14, ITGB2, CALCOCO2, FAM168A, GCC2, XRCC5, NID2,
KDM5D, CARD11, KLHL22

Gene list: HCT15_LARGE_INTESTINE
Colon Adenocarcinoma cell line (Cancer Cell Line Encyclopedia)
Link: https://depmap.org/portal/cell_line/HCT15_LARGE_INTESTINE
